# cellular homeostasis

Organism: Candida tropicalis MYA-3404
Source: Gene Ontology annotations
Aspect: biological process
Evidence codes: IEA electronic annotation

Any process involved in the maintenance of an internal steady state at the level of the cell.

Genes annotated directly (1):
- CTRG_04392 (ERMES complex Ca(2+)-binding regulatory GTPase): acts upstream of or within, IEA

Further genes annotated to more specific terms (82):
ADE5,7, AFT2, ARG81, CMP1, CNB1, CNH1, CRG1, CRP1, CRZ1, CSC25, CSR1, CTRG_00099, CTRG_00147, CTRG_00918, CTRG_01824, CTRG_01910, CTRG_01953, CTRG_01995, CTRG_02189, CTRG_02354, CTRG_02680, CTRG_03190, CTRG_03828, CTRG_04173, CTRG_04432,
CTRG_04948, CTRG_05073, CTRG_05438, CTRG_06042, CUP5, DFG16, DUR1,2, FAB1, FDH3, FET33, FRP1, FRP2, FTR1, GDT1, GLR1, GPA2, GPR1, GRX1, GRX3, HAP5, HMX1, HOG1, HTA3, LPD1, MAC1,
MRS4, OPT1, OYE32, PDI1, PEP12, PHO4, PMC1, PMR1, RAS1, RBT5, RIM101, SCO1, SEF1, SFU1, SIT1, SSR1, SUB2, TFP1, TOK1, TRK1, TRR1, TRX1, TRX2, TTR1, UGA3,
VMA2, VMA7, VPH1, VPH2, VPS34, YVC1, ZCF20

Identifier: GO:0019725
Parent terms: is a homeostatic process
Child terms with annotated genes: intracellular accumulation of glycerol (1); cell redox homeostasis (21); intracellular chemical homeostasis (62)
